Relations of Homo sapiens LHB in MSigDB transcription factor motif sets, through Pathway Commons

LHB has its expression controlled by EGR1; EGR2; EGR3; SMAD4.